# Lattice corneal dystrophy

Organism: Homo sapiens
Source: Human Phenotype Ontology gene annotations

The presence of fine, branching linear opacities in Bowman's layer in the central area that may spread to the periphery in the clinical course. The deep corneal stroma may be involved but the process does not reach Descemet's membrane. Recurrent corneal erosion may occur. Histologic examination reveals amyloid deposits in the collagen fibers of the cornea.

Genes with this phenotype in their diseases (2):
- GSN (gelsolin): AGel amyloidosis (ORPHA:85448, very frequent); Finnish type amyloidosis (OMIM:105120, 5/7)
- TGFBI (transforming growth factor beta induced): Lattice Corneal Dystrophy, Type IIIA (OMIM:608471, 9/9); granular corneal dystrophy type II (OMIM:607541, 5/5); lattice corneal dystrophy type I (OMIM:122200); 1 more

Identifier: HP:0001149
Synonyms: Biber haab dimmer dystrophy
Parent terms: is a Corneal dystrophy
